GO term: negative regulation of somatic stem cell population maintenance
Species: Rattus norvegicus
Database: Gene Ontology annotations
Description: Any process that stops, prevents or reduces the frequency, rate or extent of somatic stem cell population maintenance.
Identifier: GO:1904673
Synonyms: down regulation of somatic stem cell population maintenance; down-regulation of somatic stem cell population maintenance; downregulation of somatic stem cell population maintenance
Parent terms: is a negative regulation of stem cell population maintenance; is a regulation of somatic stem cell population maintenance
Regulates: negatively regulates somatic stem cell population maintenance
Child terms with annotated genes: negative regulation of mesenchymal cell apoptotic process involved in nephron morphogenesis (1)
Aspect: biological process
Evidence codes: ISO sequence orthology

Genes annotated directly (1):
- Mir145 (microRNA 145): involved in, ISO

Further genes annotated to more specific terms (1):
Bmp7
